Organism: Homo sapiens
Source: DisGeNET, curated associations
Class: Pathologic Function

Associated genes (36):
- ACHE (acetylcholinesterase (Yt blood group)): score 0.30; CTD; 1 papers
- AHR (aryl hydrocarbon receptor): score 0.30; CTD; 1 papers
- ATP7A (ATPase copper transporting alpha): score 0.30; CTD; 1 papers
- ATRX (ATRX chromatin remodeler): score 0.30; CTD; 1 papers
- AVPR2 (arginine vasopressin receptor 2): score 0.30; CTD; 1 papers
- BUB1B (BUB1 mitotic checkpoint serine/threonine kinase B): score 0.30; CTD; 1 papers
- CBL (Cbl proto-oncogene): score 0.30; CTD; 1 papers
- CYP1A2 (cytochrome P450 family 1 subfamily A member 2): score 0.30; CTD; 1 papers
- DNMT3A (DNA methyltransferase 3 alpha): score 0.30; CTD; 2 papers
- LPAR1 (lysophosphatidic acid receptor 1): score 0.30; CTD; 1 papers
- ERCC6 (ERCC excision repair 6, chromatin remodeling factor): score 0.30; CTD; 1 papers
- FGD1 (FYVE, RhoGEF and PH domain containing 1): score 0.30; CTD; 4 papers
- GH1 (growth hormone 1): score 0.30; CTD; 1 papers
- HMOX1 (heme oxygenase 1): score 0.30; CTD; 1 papers
- IDH2 (isocitrate dehydrogenase (NADP(+)) 2): score 0.30; CTD; 1 papers
- IGF1R (insulin like growth factor 1 receptor): score 0.30; CTD; 1 papers
- IGF2 (insulin like growth factor 2): score 0.30; CTD; 1 papers
- IGFALS (insulin like growth factor binding protein acid labile subunit): score 0.30; CTD; 2 papers
- KCNMA1 (potassium calcium-activated channel subfamily M alpha 1): score 0.30; CTD; 1 papers
- LTBP3 (latent transforming growth factor beta binding protein 3): score 0.30; CTD; 2 papers
- NPPC (natriuretic peptide C): score 0.30; CTD; 1 papers
- PIK3CA (phosphatidylinositol-4,5-bisphosphate 3-kinase catalytic subunit alpha): score 0.30; CTD; 1 papers
- PTHLH (parathyroid hormone like hormone): score 0.30; CTD; 1 papers
- TBX15 (T-box transcription factor 15): score 0.30; CTD; 1 papers
- H4C3 (H4 clustered histone 3): score 0.30; CTD; 1 papers
- ADAMTSL2 (ADAMTS like 2): score 0.30; CTD; 1 papers
- PQBP1 (polyglutamine binding protein 1): score 0.30; CTD; 2 papers
- RAI1 (retinoic acid induced 1): score 0.30; CTD; 1 papers
- TINF2 (TERF1 interacting nuclear factor 2): score 0.30; CTD; 1 papers
- AFF4 (ALF transcription elongation factor 4): score 0.30; CTD; 1 papers
- SECISBP2 (SECIS binding protein 2): score 0.30; CTD; 1 papers
- RNF135 (ring finger protein 135): score 0.30; CTD; 1 papers
- CNTN4 (contactin 4): score 0.30; CTD; 1 papers
- RAB40AL (RAB40A like): score 0.30; CTD; 1 papers
- SH3PXD2B (SH3 and PX domains 2B): score 0.30; CTD; 1 papers
- MIR17HG (miR-17-92a-1 cluster host gene): score 0.30; CTD; 1 papers

Disease: Growth Disorders
UMLS: C0018273
